left liver lobe
Danio rerio, ZFIN single-gene phenotypes, by affected structure or process

Portion of the liver which develops on the fish's left side.

Identifier: ZFA:0005172
Synonyms: 1st lobe; first lobe
Parent terms: is a anatomical entity; is a multi-tissue structure; part of liver
Aspect: zebrafish anatomy

Genes whose perturbation gives this phenotype (1):
- abcc12 (ATP binding cassette subfamily C member 12): (cholangiocyte decreased amount) abcc12<ci203/ci203>; um14Tg ZDB-PUB-210328-3
